SLC2A14 (Homo sapiens): relations recorded in curated interaction databases

SLC2A14 interacts with ARRB1 (BioGRID) [PMID 33961781]; CDH1 (BioGRID) [PMID 25468996]; EPN1 (IntAct/BioGRID) [PMID 28514442, 33961781]; HBA1 (IntAct/BioGRID) [PMID 28514442, 33961781]; HBA2 (IntAct/BioGRID) [PMID 28514442, 33961781]; HBB (IntAct/BioGRID) [PMID 28514442, 33961781]; HSPA4 (BioGRID) [PMID 31536960]; MICALL2 (BioGRID) [PMID 36307841]; RAC1 (BioGRID) [PMID 31871319]; RAC2 (BioGRID) [PMID 31871319]; RHOA (BioGRID) [PMID 31871319]; RHOB (BioGRID) [PMID 31871319]; RHOG (BioGRID) [PMID 31871319]; RHOJ (BioGRID) [PMID 31871319]; SDHA (BioGRID) [PMID 22939629]; SLC2A3 (IntAct/BioGRID) [PMID 28514442, 33961781]; SMAP2 (IntAct/BioGRID) [PMID 28514442, 33961781]; TEX101 (IntAct) [PMID 30097533]; TRIM67 (BioGRID) [PMID 36215168]; WDR73 (IntAct/BioGRID) [PMID 28514442, 33961781].